Organism: Caenorhabditis elegans
Source: Gene Ontology annotations
Aspect: molecular function
Evidence codes: IBA biological aspect of ancestor; IEA electronic annotation

Genes annotated directly (1):
- flad-1 (FAD synthase;Molybdenum cofactor biosynthesis protein-like region): enables, IEA; IBA

GO term: FMN adenylyltransferase activity
Catalysis of the reaction: ATP + FMN = diphosphate + FAD.
Identifier: GO:0003919
Synonyms: ATP:FMN adenylyltransferase activity
Parent terms: is a adenylyltransferase activity
